Gene list: PMC8933915-12935 2022 2542 MOESM9 ESM.xlsx-unique Genes Overlap MET-Unnamed 8 MET
Species: Homo sapiens
Database: Enrichr library Rummagene kinases
Study: PMC8933915
Set type: gene sets mined from supplementary tables of open-access papers
Resource: https://rummagene.com/

Genes (19):
LMNB1 CHURC1-FNTB LANCL2 POLE2 ARHGEF39 TOE1 GINS3 E2F8 MKI67 NCOA5 FNTB CCNF CCNE2 CDC25A EXO1 SPC25 GINS1 CDC6 UHRF1
